Anemia sideroblastic and spinocerebellar ataxia
Homo sapiens, Enrichr library Rare Diseases AutoRIF ARCHS4 Predictions

Set type: genes associated with a disease
Resource: https://amp.pharm.mssm.edu/geneshot/

Genes (200):
AC013264.1 AC096921.2 ACSL1 ACTR3 ADCY7 ADGRE1 ADGRE2 ADIPOR1 AKAP13 ALPK1 ANKRD44 AOAH AP000769.1 APAF1 APOBEC3A APOL6 ARHGAP15 ARHGAP25 ARHGAP26 ATM ATP11B B2M BACH1 BLTP1 BNIP3L
CASP4 CD53 CFLAR CLEC12A CLEC2B CLEC4E CLEC7A CPPED1 CR1 CREBRF CSF2RB CTSS CYB5R4 CYBB CYLD DCAF12 DDX60L DENND3 DMXL2 DOCK11 DOCK2 DOCK5 DOCK8 DPYD EPB41
EVI2B FBXL5 FBXO7 FCGR1BP FCGR2C FGD2 FGL2 FPR2 FRYL FYB1 GBP2 GBP4 GBP5 GCA GLT1D1 GOLGA5P1 GPCPD1 GVINP1 HACD4 HCK HCLS1 HECA HERC1 IGF2R IGSF6
IKZF1 IL17RA IL6R IQGAP1 IRAK3 ITGA4 ITGAX ITSN2 JAML KDM7A LCP1 LCP2 LILRA1 LIPN LNPEP LRRK2 LYN LYST MAP3K1 MAP3K2 MAP3K5 MARCHF8 MBNL1 MBNL3 MCL1
MCTP2 MEFV MEGF9 MKRN1 MNDA MORC3 MPEG1 MTND5P32 MX2 MXD1 MYCBP2 NAIP NAMPT NCF2 NCKAP1L NCOA4 NHSL2 NIBAN1 NIN NLRC4 NOD2 OGFRL1 OSBPL8 P2RY13 PARP14
PARP8 PCNX1 PDSS1P1 PELI1 PICALM PIK3AP1 PIK3CG PLBD1 PLXNC1 PTPRC PTPRE PTPRJ RASSF2 REL RESF1 RICTOR RIOK3 RIPOR2 RNASEL RNF149 RNF169 RNF213 RP11-44F14.1 RP11-632K20.7 RP11-925D8.3
SAMD9 SAMHD1 SELL SHOC1 SIRPB1 SLC12A6 SLC25A37 SLFN5 SMCHD1 SMG1 SMG1P1 SNCA SORL1 SP100 SPATA20P1 SPG11 SSH2 ST8SIA4 STEAP4 STK17B STK4 STX11 TCP11L2 TENT5C THEMIS2
TLR1 TLR2 TLR4 TLR6 TLR8 TMEM14EP TMEM154 TMEM71 TRANK1 TREML4 TRIM22 TRIM58 TUT7 UBR2 USP15 UTRN VNN2 VPS13B VPS13C WDR26 WIPF1 XAF1 XRN1 YOD1 ZEB2
